# H2L(WBbt:0004764)

Organism: Caenorhabditis elegans
Source: WormEnrichr library Anatomic Associations WormBase 2018
Set type: genes associated with an anatomical structure

Genes (9):
egl-18, ceh-16, peb-1, rnt-1, cdh-3, lin-22, lon-3, nhr-168, cye-1
